microRNA set: WP1248 Oxidative phosphorylation
Species: Mus musculus
Database: miEAA, miRWalk Pathways mature

microRNAs (10):
mmu-miR-301b-3p, mmu-miR-541-5p, mmu-miR-340-5p, mmu-miR-181b-5p, mmu-miR-15a-5p, mmu-miR-34b-5p, mmu-miR-223-3p, mmu-miR-19b-3p, mmu-miR-425-5p, mmu-miR-26a-5p
